GO term: negative regulation of cellular extravasation
Species: Rattus norvegicus
Database: Gene Ontology annotations
Description: Any process that stops, prevents, or reduces the frequency, rate, or extent of cellular extravasation.
Identifier: GO:0002692
Synonyms: down regulation of cellular extravasation; down-regulation of cellular extravasation; downregulation of cellular extravasation
Parent terms: is a negative regulation of leukocyte migration; is a regulation of cellular extravasation
Regulates: negatively regulates cellular extravasation
Child terms with annotated genes: negative regulation of leukocyte tethering or rolling (5); negative regulation of T cell extravasation (1); negative regulation of eosinophil extravasation (1); negative regulation of monocyte extravasation (2)
Aspect: biological process
Evidence codes: IEA electronic annotation; ISO sequence orthology

Genes annotated directly (3):
- Abr (ABR activator of RhoGEF and GTPase): involved in, ISO
- Bcr (BCR activator of RhoGEF and GTPase): involved in, ISO
- Il27ra (interleukin 27 receptor subunit alpha): involved in, IEA; ISO

Further genes annotated to more specific terms (8):
- Ptger4 (prostaglandin E receptor 4)
- Ccl25 (C-C motif chemokine ligand 25)
- Sell (selectin L)
- Ccl28 (C-C motif chemokine ligand 28)
- Plcb1 (phospholipase C beta 1)
- Ccl21 (C-C motif chemokine ligand 21)
- Cxcl12 (C-X-C motif chemokine ligand 12)
- Mir146a (microRNA 146a)
